JHOS-2
Homo sapiens, Enrichr library DepMap WG CRISPR Screens Broad CellLines 2019

Set type: genes whose CRISPR knockout reduces the fitness of a cancer cell line
Resource: https://depmap.org/

Genes (339):
ABHD17A, ACD, ACTR3, ADAT3, AGBL4, ALG12, ALG5, ALG6, ALG8, ALG9, AMER2, ANKRD11, ANKRD31, ANKS6, APC, ARHGEF7, ARID2, ARID3A, ARPC2, ASH2L, ATG2A, ATP5MC1, ATP5MG, ATP5PB, ATXN7L3,
BACC1, BET1, BPTF, BRD7, BRD8, BRMS1, C19orf25, C1orf74, C1QTNF5, C6orf15, CACNB1, CAMLG, CARS2, CBLN1, CCDC106, CCDC43, CCDC78, CDC42EP2, CDC50A, CDCA3, CDH2, CENPF, CEP68, CHKA, CHLSN,
CHTOP, CIP2A, CKAP2, CLEC18B, CMIP, COA5, COG6, COMMD8, COX10, COX11, CRAMP1, CRK, CSDE1, CSK, CTAGE1, CTAGE9, CTNNBIP1, CTSF, CYFIP1, DCAF6, DCLK1, DDX19B, DDX28, DERL2, DET1,
DHX38, DLG5, DNAJA1, DNAJC19, DOLPP1, DPEP2, DPF2, DPH1, DPM1, DPM3, DPPA2, DPPA5, DTX2, DUSP22, EFR3A, EIF3J, ELOA, ELP4, EPB41L2, EPC2, EXOC3L1, F2R, FAAP100, FAAP20, FAAP24,
FADS2, FANCA, FANCC, FANCD2, FANCF, FANCG, FANCI, FANCL, FANCM, FEM1A, FGFR1OP2, FIS1, FLOT1, FMO1, FOSL1, FSAF1, FTH1, FZR1, GAB2, GABPB1, GAD1, GANAB, GCSH, GLRX3, GOLGA6D,
GOLGA6L6, GOLGA8N, GOLGA8R, GPR137, GRID2, GSTM4, GTF2H5, GTF2I, GTF3C3, H2BC18, HERC2, HK2, HNRNPUL2, HSD11B2, HSPA8, IDH3A, IGSF3, ILK, INPP5K, INTS12, IPO5, IPPK, ITGA6, ITGAV, ITGB3,
ITGB5, JUN, KCND3, KCTD10, KDSR, KGD4, KIF20B, KMT2D, KMT5A, KPNA6, KRAS, KRT17, KRTAP10-9, KRTAP15-1, KRTAP21-1, LAMTOR1, LCMT1, LEO1, LIG1, LIMS1, LIN52, LIN54, LINC02875, LRWD1, LTBP3,
LUC7L2, MAPRE1, MCPH1, MDC1, MED24, MEN1, MGA, MGAT1, MINDY2, MON2, MPHOSPH6, MRPL46, MT2A, MTRF1L, MTRNR2L1, MTRNR2L9, MXRA7, MYB, MYO3B, MZF1, NACC1, NBN, NCOA4, NDUFA5, NDUFS3,
NPM3, NRBF2, NSRP1, NUFIP1, OGFOD1, OGFR, OR4C16, OR4M2, OR4N2, OR4N4, OR4Q3, OR5L2, OSBP, OST4, PALB2, PAQR3, PARD6B, PARN, PAX8, PCNX3, PDCL, PDPR, PDS5B, PEF1, PEX1,
PIGB, PIGH, POLQ, POTEJ, PPP6R3, PRAMEF5, PRDX1, PRKAR1A, PRKAR2A, PRKCE, PRKCSH, PRODH, PSAT1, PSPC1, PTTG1, PXN, PYGM, RAB4A, RAD1, RAF1, RARRES2, RBM18, RBM4, RC3H1, RELA,
REXO2, RFC1, RHEB, RHOA, RIF1, RNF145, RNF181, RNF25, RPP25L, RPUSD3, RRAGD, RSU1, SAMD4A, SAP130, SCYL1, SERF2, SFR1, SGPP1, SHOC2, SLC35B2, SLC35G6, SLC39A10, SLC4A5, SLMAP, SLX9,
SNX32, SOCS3, SOX15, SPACA7, SPTSSA, SSB, ST8SIA5, STT3B, SUCO, SUDS3, TAF1A, TBP, TEAD4, TEPSIN, TIPARP, TM7SF2, TM9SF2, TM9SF3, TMEM167A, TMEM200B, TPBGL, TRIO, TRMT6, TRNAU1AP, TRNP1,
TSC22D2, TSLIG1, TUBD1, TUFM, TVP23C, TWF1, UBE2T, UBIAD1, UCHL5, UGP2, UPF3A, UQCC2, USE1, USP1, VCL, VDAC1, VPS16, VPS37C, VPS4A, VPS72, WDR48, WDR59, WDTC1, WHAMM, WRAP53,
WWTR1, XRCC1, XYLT2, YAP1, ZBTB12, ZC3H11A, ZC3H3, ZFP36L1, ZFP36L2, ZGRF1, ZNF24, ZNF283, ZNF629, ZZZ3
